# regulation of removal of superoxide radicals (GO:2000121)

Organism: Homo sapiens
Source: miEAA, GO Annotations indirect mature

microRNAs (56):
hsa-let-7b-5p hsa-miR-1-3p hsa-miR-124-3p hsa-miR-128-3p hsa-miR-1304-3p hsa-miR-1304-5p hsa-miR-137-3p hsa-miR-15b-5p hsa-miR-1827 hsa-miR-18a-5p hsa-miR-192-5p hsa-miR-193b-3p hsa-miR-193b-5p hsa-miR-200c-3p hsa-miR-215-5p hsa-miR-216a-3p hsa-miR-22-3p hsa-miR-2277-3p hsa-miR-24-3p hsa-miR-25-3p hsa-miR-26b-5p hsa-miR-3120-3p hsa-miR-3170 hsa-miR-3185 hsa-miR-3190-3p
hsa-miR-326 hsa-miR-330-5p hsa-miR-335-5p hsa-miR-342-3p hsa-miR-34a-5p hsa-miR-3681-3p hsa-miR-4284 hsa-miR-4433b-3p hsa-miR-4667-5p hsa-miR-4700-5p hsa-miR-4772-3p hsa-miR-4802-3p hsa-miR-490-5p hsa-miR-494-3p hsa-miR-503-5p hsa-miR-542-3p hsa-miR-6077 hsa-miR-637 hsa-miR-6765-5p hsa-miR-6770-5p hsa-miR-6855-5p hsa-miR-6890-3p hsa-miR-7-5p hsa-miR-7155-5p hsa-miR-7854-3p
hsa-miR-8055 hsa-miR-8089 hsa-miR-93-3p hsa-miR-935 hsa-miR-942-3p hsa-miR-99b-5p
